Organism: Arabidopsis thaliana
Source: Gene Ontology annotations
Aspect: biological process
Evidence codes: IEA electronic annotation

Genes annotated directly (3):
- BAC2 (Mitochondrial substrate carrier family protein): involved in, IEA
- LCD1 (reticulata-like protein, putative (DUF3411)): involved in, IEA
- RER1 (reticulata-related 1): involved in, IEA

Further genes annotated to more specific terms (2):
- BOU (Mitochondrial substrate carrier family protein)
- MBAC1 (Mitochondrial substrate carrier family protein)

GO term: L-ornithine transmembrane transport
The directed movement of L-ornithine across a membrane.
Identifier: GO:1903352
Parent terms: is a ornithine transport; is a L-alpha-amino acid transmembrane transport
Child terms with annotated genes: mitochondrial L-ornithine transmembrane transport (2)
